microRNA set: Sh2b3
Species: Mus musculus
Database: miEAA, miRTarBase mature

microRNAs (1):
mmu-let-7b-5p
